hypoxanthine metabolic process
Caenorhabditis elegans, Gene Ontology annotations

The chemical reactions and pathways involving hypoxanthine, 6-hydroxy purine, an intermediate in the degradation of adenylate. Its ribonucleoside is known as inosine and its ribonucleotide as inosinate.

Identifier: GO:0046100
Synonyms: hypoxanthine metabolism
Parent terms: is a purine nucleobase metabolic process
Child terms with annotated genes: hypoxanthine biosynthetic process (1)
Aspect: biological process
Evidence codes: IBA biological aspect of ancestor

Genes annotated directly (1):
- hprt-1 (Hypoxanthine phosphoribosyltransferase): involved in, IBA

Further genes annotated to more specific terms (1):
adah-1
